# hindlimb digit mesenchyme

Organism: Mus musculus
Source: Alliance of Genome Resources curated wild-type expression
Aspect: anatomical structure

Genes expressed here (36):
- 9530018H14Rik (RIKEN cDNA 9530018H14 gene): (TS21, RNA in situ) PMID:26633036
- Ano5 (anoctamin 5): (TS22, RNA in situ) PMID:17418107
- Appl2 (adaptor protein, phosphotyrosine interaction, PH domain and leucine zipper containing 2): (TS23, RNA in situ) PMID:21267068
- Bmp4 (bone morphogenetic protein 4): (TS20, RNA in situ) PMID:9268572; (TS22, RNA in situ) PMID:10644413
- Bmpr1b (bone morphogenetic protein receptor, type 1B): (TS22, RNA in situ) PMID:10644413
- Boc (BOC cell adhesion associated, oncogene regulated): (TS22, knock-in reporter) PMID:36265686
- Chrd (chordin): (TS21, RNA in situ) PMID:10767089
- Col1a1 (collagen, type I, alpha 1): (TS22, RNA in situ) PMID:8785585
- Col2a1 (collagen, type II, alpha 1): (TS22, RNA in situ) PMID:10208739; (TS20, immunohistochemistry) PMID:24735995
- Dach1 (dachshund family transcription factor 1): (TS21, RNA in situ) PMID:9651501
- Dcx (doublecortin): (TS20, knock-in reporter) PMID:21162077
- Dhrs3 (dehydrogenase/reductase 3): (TS24, RNA in situ) PMID:9853961
- Dlx5 (distal-less homeobox 5): (TS22, RNA in situ) PMID:23425387
- Ecm1 (extracellular matrix protein 1): (TS25, immunohistochemistry) PMID:11165938
- Egfl6 (EGF-like-domain, multiple 6): (TS22, RNA in situ) PMID:11044626
- Egr1 (early growth response 1): (TS22, RNA in situ) PMID:10208739
- Enpp2 (ectonucleotide pyrophosphatase/phosphodiesterase 2): (TS24, RNA in situ) PMID:10473125
- Epha7 (Eph receptor A7): (TS22, RNA in situ) PMID:8541219
- Gas1 (growth arrest specific 1): (TS22, knock-in reporter) PMID:36265686
- Gas2 (growth arrest specific 2): (TS20, RNA in situ) PMID:10049561
- Gdf5 (growth differentiation factor 5): (TS22, RNA in situ) PMID:10208739; (TS22, RNA in situ) PMID:14516672; 3 more
- Gli3 (GLI-Kruppel family member GLI3): (TS22, RNA in situ) PMID:8387379
- Igfbp2 (insulin-like growth factor binding protein 2): (TS22, RNA in situ) PMID:9685224
- Ihh (Indian hedgehog): (TS20, RNA in situ) PMID:10208739
- Lhx9 (LIM homeobox protein 9): (TS22, RNA in situ) PMID:9880598
- Lmx1b (LIM homeobox transcription factor 1 beta): (TS22, RNA in situ) PMID:10767331
- Lrrtm1 (leucine rich repeat transmembrane neuronal 1): (TS23, RNA in situ) PMID:21267068
- Msx2 (msh homeobox 2): (TS22, RNA in situ) PMID:23425387
- Pitx1 (paired-like homeodomain transcription factor 1): (TS22, RNA in situ) PMID:9186059
- Sall1 (spalt like transcription factor 1): (TS21, RNA in situ) PMID:11404093; (TS22, RNA in situ) PMID:11404093
- Sox11 (SRY (sex determining region Y)-box 11): (TS21, RNA in situ) PMID:9632656
- Sox9 (SRY (sex determining region Y)-box 9): (TS20, RNA in situ) PMID:12441290; (TS20, RNA in situ) PMID:20025746
- Stc1 (stanniocalcin 1): (TS20, RNA in situ) PMID:11691643; (TS20, immunohistochemistry) PMID:11691643
- Stra6 (stimulated by retinoic acid gene 6): (TS21, RNA in situ) PMID:8792610
- Trps1 (transcriptional repressor GATA binding 1): (TS24, RNA in situ) PMID:14516672; (TS22, RNA in situ) PMID:14516672
- Wnt11 (WNT family member 11): (TS20, RNA in situ) PMID:7547479

Further genes annotated to more specific terms (85):
Extl1, Dkk3, Igf1r, Fmod, Cngb1, Ccn1, Spats2l, Pde8b, Il16, Bmp3, Cdon, Irx2, Ofcc1, Rara, Podn, Adamts15, Cdh2, Prrx1, Mmp8, Gpc4, Hmgb1, Paral1, Gli2, Ppargc1a, Myb,
Sema3d, Asb4, Esr1, Pabir2, Bnip3, Thsd7a, Sema6a, Mrps18c, Ptch1, Elk3, Foxc1, Smagp, Gli1, Matn1, Meox2, Utrn, Mir140, Pdk1, Adam12, Col8a1, Ets2, Tns3, Lurap1l, Col9a3, Igf2,
Rspo1, Igfbp5, Eomes, Nedd9, Cnmd, Rasl11b, Man1a, Col9a2, Ccn2, Tnc, Vcan, Fbln1, Cyp26b1, Fbln2, Nfatc1, Smad1, Tsc22d1, Ror2, Tns2, Ntm, Dipk2a, Rab28, Eln, Angptl1, Tcp11l2,
Rhpn1, Gpc1, Irx1, Foxp4, Smad5, Papss2, Atosa, Sned1, Nrk, Itga11

Identifier: EMAPA:32947
Parent terms: is a foot mesenchyme; is a digit mesenchyme; part of hindlimb digit
Child terms with annotated genes: hindlimb digit 1 mesenchyme (52); hindlimb digit 2 mesenchyme (55); hindlimb digit 3 mesenchyme (56); hindlimb digit 4 mesenchyme (56); hindlimb digit 5 mesenchyme (47); hindlimb digit pre-cartilage condensation (26); hindlimb digit cartilage condensation (24)
